Organism: Mus musculus
Source: miEAA, miRTarBase mature

microRNAs (2):
- mmu-miR-181a-5p
- mmu-miR-30e-5p

microRNA set: Dlgap2
